EIF2S1
Homo sapiens, Harmonizome dataset Pathway Commons Protein-Protein Interactions

eukaryotic translation initiation factor 2, subunit 1 alpha, 35kDa. The translation initiation factor EIF2 catalyzes the first regulated step of protein synthesis initiation, promoting the binding of the initiator tRNA to 40S ribosomal subunits. Binding occurs as a ternary complex of methionyl-tRNA, EIF2, and GTP. EIF2 is composed of 3 nonidentical subunits, the 36-kD EIF2-alpha subunit (EIF2S1), the 38-kD EIF2-beta subunit (EIF2S2; MIM 603908), and the 52-kD EIF2-gamma subunit (EIF2S3; MIM 300161). The rate of formation of the ternary complex is modulated by the phosphorylation state of EIF2-alpha (Ernst et al., 1987 [PubMed 2948954]).[supplied by OMIM, Feb 2010] (NCBI Entrez Gene Database, 1965)

Link: http://www.ncbi.nlm.nih.gov/gene/1965
Set type: interacting protein
Association: protein-protein associations from low-throughput or high-throughput protein-protein interaction data
Measurement: association by data aggregation

Genes (1542):
A1CF, AARS1, ABCE1, ABCF1, ABCF3, ABHD12, ABT1, ACAT1, ACIN1, ACLY, ACO2, ACOT8, ACOT9, ACP1, ACSM3, ACTB, ACTC1, ACTL6A, ACTN4, ACTR1A, ACTR2, ACTR3, ADAMTSL4, ADD1, ADD3,
ADNP, AFDN, AFG2A, AFG2B, AFG3L2, AGBL1, AHNAK, AIFM1, AIMP1, AIMP2, AK2, AKAP1, AKAP8, AKR7A2, ALDH18A1, ALDOA, ALG1, ALYREF, ANAPC1, ANKHD1, ANKRD17, ANLN, ANP32B, ANXA1, ANXA2,
ANXA7, AP1B1, AP2A1, AP2B1, AP2M1, AP2S1, AP3B1, APBB1IP, APEX1, API5, APOE, APRT, AQR, ARAP1, ARCN1, ARF4, ARF5, ARFGEF2, ARHGEF1, ARHGEF2, ARID1A, ARL2, ARL8A, ARPC3, ARRB1,
ASCC2, ASCC3, ASF1A, ASF1B, ASPH, ATAD3A, ATIC, ATM, ATP1A1, ATP1B3, ATP2A2, ATP5F1A, ATP5F1B, ATP5F1C, ATP5F1D, ATP5ME, ATP5MF, ATP5MG, ATP5MK, ATP5PB, ATP5PD, ATP5PF, ATP5PO, ATR, ATRX,
ATXN10, ATXN2L, AUH, AUP1, AURKA, AURKB, BABAM1, BAG2, BAX, BAZ1A, BCAP31, BCAS2, BCL7C, BCLAF1, BLM, BLVRB, BLZF1, BMS1, BOLA2, BRD8, BRIX1, BSG, BTAF1, BUB1, BUB1B,
BUB3, BUD23, BYSL, BZW1, BZW2, C19orf53, C1QBP, C3, C8orf33, CACYBP, CAD, CALM1, CAND1, CANX, CAPG, CAPN1, CAPNS1, CAPRIN1, CAPZA1, CAPZB, CASP3, CASP6, CASP7, CAVIN1, CAVIN3,
CBL, CBX3, CCAR1, CCDC124, CCDC47, CCDC59, CCDC85C, CCDC86, CCNB1, CCNT1, CCT2, CCT3, CCT4, CCT5, CCT6A, CCT7, CCT8, CD2AP, CDC16, CDC23, CDC27, CDC42, CDC5L, CDC73, CDIPT,
CDK1, CDK12, CDK2AP1, CDK3, CDK9, CDKN2AIP, CELF1, CENPV, CEPT1, CFL1, CHCHD1, CHCHD3, CHCHD6, CHD1L, CHD3, CHD4, CHD7, CHD8, CHEK1, CHERP, CHLSN, CHMP2A, CHMP4B, CHP1, CIRBP,
CKAP4, CKAP5, CLIC1, CLP1, CLPB, CLPP, CLPX, CLTA, CLTC, CMAS, CNBP, CNOT1, CNP, COASY, COBLL1, COPA, COPB1, COPB2, COPG1, COPG2, COPS3, COPS5, COPS6, CORO1C, COX17,
COX4I1, COX5A, COX6C, COXFA4, CPNE3, CPSF1, CPSF2, CPSF3, CPSF4, CPSF6, CPSF7, CPT1A, CPT2, CRKL, CSDE1, CSE1L, CSK, CSNK1A1, CSNK2A1, CSNK2B, CSTF2, CSTF3, CTCF, CTNNA1, CTNND1,
CTSD, CTSH, CTTN, CUL1, CWF19L1, CYB5B, CYB5R3, CYCS, DAD1, DAP3, DARS1, DAZAP1, DBN1, DBR1, DCC, DCTN1, DCTN2, DDOST, DDRGK1, DDX1, DDX17, DDX18, DDX19A, DDX19B, DDX21,
DDX23, DDX27, DDX28, DDX39A, DDX39B, DDX3X, DDX3Y, DDX41, DDX42, DDX46, DDX47, DDX5, DDX50, DDX54, DDX55, DDX56, DDX6, DECR1, DEPDC7, DHCR24, DHCR7, DHRS2, DHRS7, DHRS7B, DHX15,
DHX16, DHX30, DHX38, DHX8, DHX9, DIAPH1, DIAPH3, DIDO1, DIMT1, DIS3, DKC1, DMAP1, DNAH1, DNAJA1, DNAJA2, DNAJA4, DNAJC11, DNAJC13, DNAJC7, DNAJC9, DNM1L, DNM2, DNMT1, DOCK1, DOCK2,
DPF2, DPM1, DPY30, DRG1, DSP, DTYMK, DUS3L, DYNC1H1, DYNC1LI2, E2F1, EBNA1BP2, ECPAS, EDC4, EEF1A1, EEF1B2, EEF1D, EEF1E1, EEF1G, EEF2, EEFSEC, EFTUD2, EHD1, EHD4, EHHADH, EIF1AX,
EIF1B, EIF2AK1, EIF2AK2, EIF2AK3, EIF2B1, EIF2B2, EIF2B3, EIF2B4, EIF2S2, EIF2S3, EIF3A, EIF3B, EIF3C, EIF3D, EIF3E, EIF3F, EIF3G, EIF3H, EIF3I, EIF3K, EIF3L, EIF3M, EIF4A1, EIF4A3, EIF4B,
EIF4E, EIF4G1, EIF4G2, EIF4H, EIF5, EIF5B, ELAVL1, ELF1, ELOB, ELOC, EMD, EMG1, EML4, ENAH, EPB41, EPB41L1, EPB41L2, EPHX1, EPN1, EPPK1, EPRS1, EPS15, EPS15L1, EPS8L2, ERG,
ERH, ERI1, ERLIN1, ERLIN2, ESD, ESF1, ESRP2, ESYT1, ESYT2, ETF1, ETV6, EWSR1, EXOC1, EXOC2, EXOC3, EXOC4, EXOC5, EXOC7, EXOSC10, EXOSC2, EXOSC3, EXOSC4, EXOSC5, EXOSC6, FAM120A,
FAM162A, FAM186B, FANCD2, FANCI, FAR1, FARP1, FARSB, FASN, FASTKD2, FBL, FEN1, FERMT1, FERMT3, FGFBP1, FHOD1, FIP1L1, FKBP4, FKBP8, FLNA, FLNB, FLNC, FLOT1, FMR1, FN1, FSCN1,
FUBP1, FUBP3, FUS, FXR1, FYTTD1, G3BP1, G3BP2, GALK1, GANAB, GAPDH, GAR1, GART, GATAD2A, GATAD2B, GCN1, GEMIN4, GEMIN5, GID8, GIGYF1, GLRX3, GMPS, GNA14, GNAI3, GNB1L, GNB3,
GNL2, GNL3, GOLGA7, GP1BB, GPATCH4, GPKOW, GRB2, GRB7, GRSF1, GRWD1, GSDME, GSPT1, GSTK1, GSTP1, GTF2B, GTF2E1, GTF2E2, GTF2I, GTF3C1, GTF3C2, GTF3C3, GTF3C4, GTF3C5, GTPBP1, GTPBP10,
GTPBP4, GUF1, GULP1, H1-0, H1-1, H1-10, H1-2, H1-3, H1-4, H1-5, H2BC12, H2BC13, H2BC5, H2BC7, H3-3A, H3-4, H3C2, H4C6, HACD3, HADHA, HADHB, HARS1, HARS2, HBA2, HBE1,
HBG1, HBG2, HBS1L, HBZ, HDAC1, HDAC2, HDGF, HDLBP, HEATR1, HELLS, HEXIM1, HEXIM2, HIP1, HIP1R, HIRA, HK2, HKDC1, HLTF, HM13, HMGA1, HMGB1, HMGB2, HMGB3, HNF4A, HNRNPA0,
HNRNPA1, HNRNPA2B1, HNRNPA3, HNRNPAB, HNRNPC, HNRNPD, HNRNPDL, HNRNPF, HNRNPH1, HNRNPH2, HNRNPH3, HNRNPK, HNRNPL, HNRNPLL, HNRNPM, HNRNPR, HNRNPU, HNRNPUL2, HP1BP3, HPSE, HS2ST1, HSD17B10, HSD17B12, HSD17B4, HSDL2,
HSP90AA1, HSP90AB1, HSP90B1, HSPA12A, HSPA1B, HSPA5, HSPA6, HSPA8, HSPA9, HSPB1, HSPBP1, HSPD1, HSPE1, HTATSF1, IARS1, IFI16, IGF2BP1, IGF2BP2, IGF2BP3, IGF2R, IGHG1, IK, ILF2, ILF3, ILK,
IMMT, IMP3, IMPDH2, INPPL1, INTS1, INTS10, INTS12, INTS13, INTS14, INTS15, INTS3, IPO5, IPO7, IPO9, IQGAP1, IRAK1, IRS4, IST1, ITGA4, ITGA5, ITSN2, KARS1, KCTD12, KDM1A, KHDRBS1,
KHSRP, KIDINS220, KIF11, KIF21A, KIF27, KIF2A, KIF2C, KIF4A, KIFBP, KMT2D, KPNA1, KPNA2, KPNB1, KRT16, KRT19, KRT2, KRT6A, KRT8, KRT9, KRTCAP2, KTI12, LAD1, LAMA5, LAMP1, LARP1,
LARP1B, LARP4, LARP4B, LARS1, LDHA, LDLRAP1, LETM1, LGALS1, LIG3, LIMS1, LIN28B, LIN7C, LMAN1, LMAN2, LMNA, LMNB1, LONP1, LRPPRC, LRRC40, LRRC47, LRRC59, LRWD1, LSG1, LSM1, LSM14A,
LSM14B, LSM2, LSM3, LSM6, LSM7, LUC7L, LUC7L2, LUC7L3, LYAR, LYPLA1, LYPLA2, LYPLAL1, LYZ, M6PR, MACF1, MACROD1, MACROH2A1, MAD1L1, MAD2L1, MAGED2, MAGT1, MAIP1, MAP2K2, MAP2K3, MAP2K7,
MAP4, MAP4K4, MAPK1, MAPK14, MAPRE1, MARCKS, MARCKSL1, MARK2, MARS1, MATR3, MAX, MBD3, MBNL1, MCM2, MCM3, MCM4, MCM5, MCM7, MDN1, ME2, MED4, MELK, MEMO1, METTL1, METTL13,
METTL16, MGME1, MICU1, MICU2, MIF, MLF2, MLH1, MLKL, MLLT11, MMS19, MOGS, MORF4L1, MORF4L2, MPG, MPHOSPH10, MPO, MRE11, MRM1, MRPL11, MRPL12, MRPL15, MRPL18, MRPL19, MRPL22, MRPL40,
MRPL41, MRPL43, MRPL48, MRPL9, MRPS12, MRPS14, MRPS15, MRPS16, MRPS17, MRPS18B, MRPS2, MRPS23, MRPS26, MRPS27, MRPS28, MRPS31, MRPS34, MRPS35, MRPS7, MRPS9, MRTO4, MSH2, MSH6, MTA2, MTDH,
MTFMT, MTHFD1, MTREX, MVP, MYBBP1A, MYC, MYH9, MYL6, MYO15B, MYO18A, NAA15, NAA38, NACA, NACC1, NAP1L1, NAPA, NARS1, NARS2, NAT10, NBN, NCAPD2, NCAPD3, NCAPG, NCAPH, NCOA5,
NCOR1, NCOR2, NDC80, NDUFA13, NDUFA2, NDUFA5, NDUFA8, NDUFAF3, NDUFAF4, NDUFS1, NDUFS3, NDUFS7, NELFA, NELFB, NELFCD, NELFE, NFATC2IP, NFIC, NIBAN2, NIPBL, NIPSNAP1, NME1, NME2, NMT1, NOA1,
NOB1, NOC2L, NOC3L, NOC4L, NOLC1, NOM1, NOMO3, NONO, NOP14, NOP16, NOP2, NOP53, NOP56, NOP9, NPLOC4, NPM1, NQO1, NR2C2, NR2F2, NR2F6, NRF1, NSF, NSUN2, NSUN4, NSUN5,
NTPCR, NUCLEOLIN, NUDC, NUDT21, NUF2, NUP153, NUP155, NUP188, NUP205, NUP210, NUP214, NUP37, NUP93, NXF1, OLA1, ORC2, ORC3, OSBPL8, OXSR1, P4HB, PABPC1, PABPC4, PABPN1, PAFAH1B3, PAICS,
PAK1, PAK4, PARP1, PARP4, PARVA, PARVB, PAXIP1, PBRM1, PBXIP1, PCBP1, PCBP2, PCF11, PCM1, PCMT1, PCNA, PCYOX1, PDCD10, PDCD6, PDCD6IP, PDF, PDHA1, PDLIM7, PECR, PEG10, PEG3,
PELP1, PES1, PFDN2, PFKL, PFKM, PFKP, PFN1, PGAM5, PGD, PGRMC1, PGRMC2, PHB1, PHB2, PHF5A, PHGDH, PI4KA, PICALM, PIK3R2, PIK3R4, PIN1, PIP4K2A, PKN2, PKP3, PLCD3, PLEC,
PLK1, PLOD1, PLRG1, PMVK, PNKD, PNN, PNO1, PNP, PNPLA6, POGZ, POLD1, POLDIP2, POLDIP3, POLE, POLR1A, POLR1C, POLR1G, POLR2A, POLR2B, POLR2C, POLR2E, POLR2H, POLR2I, POLR3A, POLR3C,
POLR3D, POLRMT, POP1, POP4, POP5, PPA1, PPIA, PPID, PPIH, PPIL1, PPP1CA, PPP1CB, PPP1CC, PPP1R10, PPP1R15A, PPP2CB, PPP2R1A, PPP2R1B, PPP2R5C, PPP6C, PPT1, PRDX1, PRDX2, PRDX6, PRKAG1,
PRKCA, PRKCD, PRKCI, PRKDC, PRMT1, PRMT5, PRP4K, PRPF19, PRPF3, PRPF31, PRPF4, PRPF40A, PRPF6, PRPF8, PRRC2A, PRRC2C, PSIP1, PSMA1, PSMA4, PSMA7, PSMB1, PSMB2, PSMC1, PSMC2, PSMC3,
PSMC4, PSMC5, PSMC6, PSMD1, PSMD11, PSMD12, PSMD13, PSMD2, PSMD3, PSMD6, PSMD9, PSME3, PSPC1, PTBP1, PTBP3, PTCD3, PTGES3, PTPN11, PTPN23, PTRH2, PUF60, PUM1, PUM2, PUM3, PURA,
PUS1, PUS7, PWP1, PWP2, PYCR1, PYCR3, QARS, QKI, RAB10, RAB11A, RAB14, RAB1B, RAB21, RAB35, RAB5C, RAB6A, RAB7A, RAC1, RAC2, RACGAP1, RACK1, RAD18, RAD21, RAD23A, RAD50,
RAE1, RALY, RAMAC, RAN, RANBP1, RANBP2, RANBP9, RANGAP1, RAP1B, RAP2B, RARS1, RASAL3, RAVER1, RBBP4, RBBP5, RBBP7, RBM10, RBM12, RBM14, RBM15, RBM17, RBM19, RBM26, RBM27, RBM3,
RBM39, RBM4, RBM42, RBM45, RBMX, RCC1, RCC2, RCN2, RCOR1, RECQL, RFC1, RFC2, RFC3, RFC4, RFC5, RFT1, RIF1, RING1, RIOK1, RNF2, RNMT, ROCK2, RPA1, RPA2, RPA3,
RPL10, RPL10A, RPL11, RPL12, RPL13, RPL13A, RPL15, RPL17, RPL18, RPL18A, RPL19, RPL21, RPL22, RPL23, RPL23A, RPL24, RPL26, RPL26L1, RPL27, RPL27A, RPL29, RPL3, RPL30, RPL31, RPL32,
RPL34, RPL35, RPL35A, RPL36, RPL36A, RPL37, RPL38, RPL4, RPL5, RPL6, RPL7, RPL7A, RPL8, RPLP0, RPLP1, RPLP2, RPN1, RPN2, RPP30, RPP38, RPS10, RPS11, RPS12, RPS13, RPS14,
RPS15, RPS15A, RPS17, RPS18, RPS19, RPS2, RPS20, RPS21, RPS23, RPS24, RPS25, RPS26, RPS27, RPS27L, RPS28, RPS29, RPS3, RPS3A, RPS4X, RPS4Y1, RPS4Y2, RPS5, RPS6, RPS6KA3, RPS6KA4,
RPS6KB2, RPS7, RPS8, RPS9, RPSA, RPUSD2, RRP12, RRP1B, RRS1, RSL1D1, RTCA, RTCB, RTRAF, RUVBL1, RUVBL2, RXRB, S100A10, S100A7, S100A8, SACM1L, SAR1B, SARS1, SART1, SART3, SCAF4,
SCAMP3, SCAP, SCO2, SCRIB, SCYL2, SDAD1, SDCBP, SDF4, SDHA, SDHB, SEC22B, SEC23B, SEC24C, SEC31A, SEC31B, SEC61A1, SEC61B, SEH1L, SEPTIN7, SEPTIN9, SERBP1, SETX, SF1, SF3A1, SF3A3,
SF3B1, SF3B2, SF3B3, SF3B4, SF3B5, SFN, SFPQ, SFXN1, SGPL1, SHOC2, SHROOM3, SKP1, SLC16A1, SLC1A3, SLC1A5, SLC25A1, SLC25A10, SLC25A11, SLC25A12, SLC25A13, SLC25A18, SLC25A3, SLC25A4, SLC25A5, SLC25A6,
SLC27A2, SLC2A1, SLC37A4, SLC3A2, SLIRP, SLTM, SMARCA2, SMARCA4, SMARCA5, SMARCAD1, SMARCB1, SMARCC1, SMARCC2, SMARCD1, SMARCE1, SMC1A, SMC2, SMC3, SMC4, SMCHD1, SMN2, SMU1, SMURF2, SND1, SNRNP200,
SNRNP40, SNRNP70, SNRPA, SNRPA1, SNRPB2, SNRPC, SNRPD1, SNRPD2, SNRPD3, SNRPE, SNRPF, SNU13, SNUPN, SNW1, SNX3, SOX15, SPATS2L, SPTAN1, SPTBN1, SPTLC1, SQSTM1, SREK1, SRI, SRM, SRP14,
SRP19, SRP54, SRP68, SRP72, SRP9, SRPK1, SRPRA, SRPRB, SRRM1, SRRM2, SRRT, SRSF1, SRSF11, SRSF2, SRSF3, SRSF4, SRSF5, SRSF6, SRSF7, SRSF9, SSB, SSBP1, SSR1, SSR3, SSR4,
SSRP1, ST13, STAG1, STAT2, STAT3, STAT5B, STAU1, STIP1, STMN1, STOM, STOML2, STON2, STRAP, STRBP, STRN, STUB1, SUB1, SUGT1, SUMO2, SUMO3, SUPT16H, SUPT5H, SUPV3L1, SV2A, SYK,
SYMPK, SYNCRIP, SYNE1, SYNGR1, SYNJ2BP, TAF1, TAF12, TAF15, TAF9, TAGLN2, TAOK1, TARDBP, TARS1, TARS2, TBC1D15, TBL1XR1, TBL2, TCERG1, TCP1, TECR, TERT, TFAM, TFB2M, TFPI, TFRC,
THAP12, THBS1, THOC1, THOC2, THRAP3, THUMPD1, TIA1, TIAL1, TIMM10, TIMM23, TIMM50, TJP1, TJP2, TLN1, TM9SF2, TMED10, TMED2, TMED9, TMEM109, TMEM205, TMEM214, TMEM33, TMPO, TMX1, TNPO1,
TNPO2, TNPO3, TNS2, TOE1, TOMM22, TOMM34, TOMM70, TOP1, TOP2A, TOX4, TPR, TRA2B, TRAF6, TRAP1, TRIM21, TRIM25, TRIM28, TRIM29, TRIM56, TRIP12, TRIP13, TRMT112, TRMT2A, TRMT6, TRMT61A,
TRUB1, TSG101, TSLIG2, TSLIG3A, TSLIG3B, TSLIG3C, TSN, TSR1, TTC1, TTC9C, TTK, TTLL12, TUBA1C, TUBA3E, TUBA4A, TUBB, TUBB1, TUBB2A, TUBB3, TUBB4A, TUBB4B, TUBB6, TUBG1, TUBGCP2, TUBGCP3,
TUFM, TWF1, TXN, TYMS, U2AF1, U2AF2, U2SURP, UBA5, UBA52, UBAP2L, UBC, UBE2C, UBE2M, UBE2N, UBE2NL, UBE2Q1, UBL4A, UBL5, UBR4, UCHL5, UCK2, UFL1, UHRF1, UNC45A, UPF1,
UPF2, UQCRC1, UQCRC2, USP10, USP39, USP48, USP7, UTP14A, UTP18, UTP23, UTP3, VAMP3, VAMP8, VAPA, VARS1, VARS2, VASP, VAT1, VCAM1, VCL, VCP, VDAC1, VDAC2, VIM, VPS33B,
VPS35, VRK1, VTA1, WAPL, WDR18, WDR33, WDR36, WDR5, WDR6, WIZ, XPO1, XPO5, XPO6, XPOT, XRCC5, XRCC6, XRN2, YARS1, YBX1, YBX3, YES1, YTHDC2, YTHDF2, YWHAB, YWHAE,
YWHAQ, YWHAZ, YY1, ZC3H11A, ZC3H15, ZC3H4, ZC3HAV1, ZCCHC3, ZFP91, ZFR, ZMPSTE24, ZNF326, ZNF638, ZNF787, ZNG1F, ZRANB2, ZYX
